microRNA set: GO0030666 endocytic vesicle membrane
Species: Homo sapiens
Database: miEAA, miRWalk GO mature

microRNAs (75):
- hsa-let-7a-5p
- hsa-let-7b-5p
- hsa-let-7c-5p
- hsa-let-7d-5p
- hsa-let-7e-5p
- hsa-miR-1-3p
- hsa-miR-100-5p
- hsa-miR-103a-3p
- hsa-miR-106b-5p
- hsa-miR-10a-5p
- hsa-miR-122-5p
- hsa-miR-1226-3p
- hsa-miR-1229-3p
- hsa-miR-124-3p
- hsa-miR-125b-2-3p
- hsa-miR-1287-5p
- hsa-miR-143-3p
- hsa-miR-145-5p
- hsa-miR-148b-5p
- hsa-miR-155-5p
- hsa-miR-15b-5p
- hsa-miR-16-5p
- hsa-miR-17-5p
- hsa-miR-181b-5p
- hsa-miR-185-5p
- hsa-miR-186-5p
- hsa-miR-18a-3p
- hsa-miR-18a-5p
- hsa-miR-18b-5p
- hsa-miR-192-5p
- hsa-miR-199a-5p
- hsa-miR-19b-3p
- hsa-miR-219a-5p
- hsa-miR-221-3p
- hsa-miR-224-5p
- hsa-miR-23b-3p
- hsa-miR-24-3p
- hsa-miR-25-3p
- hsa-miR-26a-5p
- hsa-miR-26b-5p
- hsa-miR-296-3p
- hsa-miR-30a-5p
- hsa-miR-30b-5p
- hsa-miR-30c-5p
- hsa-miR-32-5p
- hsa-miR-320a-3p
- hsa-miR-320b
- hsa-miR-324-3p
- hsa-miR-331-3p
- hsa-miR-335-5p
- hsa-miR-34a-5p
- hsa-miR-34b-5p
- hsa-miR-34c-5p
- hsa-miR-375-3p
- hsa-miR-378a-3p
- hsa-miR-3929
- hsa-miR-423-3p
- hsa-miR-484
- hsa-miR-504-5p
- hsa-miR-532-3p
- hsa-miR-605-5p
- hsa-miR-615-3p
- hsa-miR-652-3p
- hsa-miR-7-5p
- hsa-miR-744-5p
- hsa-miR-760
- hsa-miR-769-3p
- hsa-miR-877-3p
- hsa-miR-877-5p
- hsa-miR-92a-1-5p
- hsa-miR-92a-3p
- hsa-miR-92b-3p
- hsa-miR-92b-5p
- hsa-miR-93-5p
- hsa-miR-99a-5p
